Relations of Homo sapiens PCDHAC2 in MSigDB transcription factor motif sets, through Pathway Commons

PCDHAC2 has its expression controlled by EGR4; GFI1; IL10; KAT2B; LEF1; MAF; MAFG; NFE2L1; NKX2-1; SPI1; TGIF1.